GO term: steroid biosynthetic process
Species: Sus scrofa
Database: Gene Ontology annotations
Description: The chemical reactions and pathways resulting in the formation of steroids, compounds with a 1,2,cyclopentanoperhydrophenanthrene nucleus; includes de novo formation and steroid interconversion by modification.
Identifier: GO:0006694
Synonyms: steroid anabolism; steroid biosynthesis; steroid formation; steroid synthesis; steroidogenesis
Parent terms: is a steroid metabolic process; is a lipid biosynthetic process
Child terms with annotated genes: sterol biosynthetic process (23); vitamin D biosynthetic process (5); testosterone biosynthetic process (1); steroid hormone biosynthetic process (19)
Aspect: biological process
Evidence codes: IBA biological aspect of ancestor; IEA electronic annotation

Genes annotated directly (4):
- FDXR (ferredoxin reductase): involved in, IBA
- HSD17B3 (hydroxysteroid 17-beta dehydrogenase 3): involved in, IBA
- HSD3B1 (hydroxy-delta-5-steroid dehydrogenase, 3 beta- and steroid delta-isomerase 1): involved in, IEA; IBA
- STAR (steroidogenic acute regulatory protein): involved in, IEA; IBA

Genes annotated directly: involved in, IEA (8):
- HSD3B7 (hydroxy-delta-5-steroid dehydrogenase, 3 beta- and steroid delta-isomerase 7)
- CYP21A1 (cytochrome P450 family 21 subfamily A member 1)
- NSDHL (NAD(P) dependent 3-beta-hydroxysteroid dehydrogenase NSDHL)
- SDR42E2 (short chain dehydrogenase/reductase family 42E, member 2)
- CYP51A1 (cytochrome P450 family 51 subfamily A member 1)
- FDFT1 (farnesyl-diphosphate farnesyltransferase 1)
- SDR42E1 (short chain dehydrogenase/reductase family 42E, member 1)
- HSD17B7 (hydroxysteroid 17-beta dehydrogenase 7)

Further genes annotated to more specific terms (42):
ARV1, CACNA1H, CES1, CH25H, CYP11A1, CYP11B1, CYP17A1, CYP19A1, CYP19A2, CYP24A1, CYP27A1, CYP2D6, CYP2R1, DHCR24, DHCR7, FAXDC2, FDPS, HMGCR, HMGCS1, HSD17B1, HSD17B2, HSD17B6, HSD17B8, INSIG1, INSIG2,
LBR, LOC100625049, LOC403333, LSS, MED1, METTL1, MSMO1, MVD, MVK, PMVK, RDH8, SC5D, SQLE, SRD5A1, SRD5A2, TM7SF2, TSPO
